Organism: Homo sapiens
Source: ChEA3 tissue library, circulatory
Content: genes co-expressed with the factor in samples of this tissue

Co-expressed genes (300):
CMTM1 SLC9A5 SLC4A11 CBARP RNF208 LTB4R2 GNB3 MGAT5B TCF15 SNORC HPCAL1 FOXO6 RHPN1 TSPEAR CLEC4GP1 CLDN15 DUSP8P5 KIFC2 TEPSIN SAMD10 URAHP ATP6V0A4 FAM3D MMP25 DNASE1L2
ZNF775 CTXN1 HSPA12B KIF12 HSD17B14 SAXO4 NYAP1 ZGLP1 PHOSPHO1 PCSK4 CCDC106 CPSF1 RP11-34P13.15 ZNF575 GRIN3B FAM171A2 TBC1D3D CHAD RGS11 CCDC183 RP11-302M6.4 LMTK3 AC129492.1 RP4-583P15.15 HSD17B1P1
KAT2A CTD-2135J3.4 MED25 DUX4L50 RGS19 RP11-290H9.2 ABCG4 TRIM74 MINK1 HOXB8 CERS1 RP4-669L17.8 RP11-599B13.6 F8A2 RP11-274B21.3 SYNGR2 INPP5J FAM131C ACSF2 ZNF524 ARRDC1 ZDHHC8 ADAT3 PLPPR3 ALOX12
SPACDR LCN6 GPAA1P1 ARMC7 AC018755.16 CEL SELENOO CCDC188 OSBPL7 PWWP2B SLC26A11 MIR1199 FOXA1 TRIM46 TACSTD2 SNRNP70 ASIC3 SCNN1D TMEM79 HYAL3 DTX2P1 HOXB6 SLC16A13 ANKRD23 GDF1
HDAC10 TMEM74B SYCE1L HSD17B1 SGSM2 SLC25A35 AC002398.9 MYPOP TMEM86B SLC45A1 LOC440461 BBC3 ANKRD13B MICALL2 C11orf91 PVRIG2P C17orf67 HBQ1 COL11A2 SPATA20 ZMIZ2 CHKB-CPT1B TMEM259 MAP2K7 LRRC20
TMEM102 DNAAF19 RP11-34P13.16 FAAP100 HCFC1R1 PPP1R37 FBF1 C19orf81 BORCS6 PPP1R35 FRS3 BORCS8-MEF2B ELFN2 RP11-54F2.1 ZNF837 TAFAZZIN TUBG2 EFNA3 HOXB5 TNFRSF6B NDOR1 WDR24 GLI4 CYSRT1 SGSH
U47924.6 VPS37D ELMO3 HSF1 MADCAM1 NRGN GGA3 NHSL3 ZNF692 ENGASE PLXNB3 CTA-963H5.5 FAM167B VPS9D1 ZNF444 TH HEXD RNF166 UCN KRT19 ABCA7 EXD3 APLN NLGN2 IGSF23
RP11-178C3.8 BRICD5 INCA1 ZNF579 ZBTB45 TMEM94 PLCD3 GRN GNRHR2P1 ZNF653 TBC1D3 NME3 KIF28P SAP25 KLHL17 RP11-460N20.3 AK1 RP11-274B21.4 SLC33A2 IMPDH1P10 ACBD4 NEURL4 SH2B1 ABHD16B AC004837.3
SUMO2P17 GMIP JMJD7 DGKZ ZNF580 RP11-262H14.5 SH3GLB2 CDK2AP2P2 XRCC1 SRC EPOP CDH24 TOP3B OXLD1 CAPN10 FDXR LPAR2 DBNDD1 KRTAP5-1 COL27A1 ZNF446 PAK4 SOX15 FBRSL1 ZNF219
MED15 DLG4 RAB11FIP3 KRTAP5-2 PIDD1 RBM38 PPP1R13L REEP6 MPND HSD11B1L MAP3K10 RP11-100G15.7 LMNTD2 PRR29 ABHD8 ZNF628 INPP5E CCDC154 ZNF76 TMCC2 NAA80 RP11-565P22.6 SH3GL1P3 ZNF865 ATG4B
C1orf35 GAMT SHARPIN FCSK FAM229A OPRL1 HOXB4 EPOR OR10AC1 SDCBP2 TRIP10 PCGF2 MEF2B AC004951.5 STX16-NPEPL1 CAMTA2 GPR162 ZBTB48 CASKIN2 PHC1P1 ADGRG1 ZDHHC1 CEP131 TPRN SPHK2
ZFTRAF1 RAI1 CACNB1 TMEM240 PLEKHG4 LCAT TMEM54 TRPV4 RP11-887P2.3 PRKAR1B TRMT2A NAT14 HGS UNC13D CCDC120 CARD9 GRIPAP1 RP11-235E17.2 SHANK3 UBALD2 MICALL1 RFNG IQSEC3P1 SCX CLCN7

Transcription factor: HES7 (hes family bHLH transcription factor 7)
